# PRDM12 (PR/SET domain 12)

Organism: Homo sapiens
Source: ChEA3 tissue library, colon
Content: genes co-expressed with the factor in samples of this tissue

Co-expressed genes (300):
AP000350.10, SMIM45, CAMK2N2, PTPRU, AIF1L, RTN4R, AXIN2, EPOP, SAPCD2, CBX8, LRP8, EEF2, BAMBI, ZNRF3, GTF2IP5, AC000095.9, OXR1, JAG2, IMPDH2, STOX1, CCDC187, RGS9BP, KCNJ11, RPL38P4, MSH2,
CLPSL2, CCT6A, PTK7, SLBP, EEF1G, AD000091.3, RP11-1378G18.1, GRHL3, GNAT3, RPL22L1, MSX2, BRF1, DBIL5P, KCNB2, SMKR1, KIF11, CD36, NOTUM, PHKA1, CDCA4, ELAC2, RP11-60C6.5, S100A5, RPS4X, RRP1B,
EPHA1, WDHD1, EDAR, TMIE, AC007326.9, SLC1A5, ABCF2, RHOD, RP11-496I2.5, IGFL2, KLK7, H2BC12L, DNAJC9, EGFR, RPLP0, DLGAP5, TSPEAR, ANLN, DNA2, GLS2, IFNA1, RP11-723O4.6, CAMSAP1, HSF2BP, H2BC27P,
P2RX6P, CENPA, DBF4, NKX2-5, PAQR4, GPR15, NCAPG2, TXNRD3, RP11-667F9.1, MAGEF1, CPOX, CR392000.1, PALS2, PFN2, ARID3C, KRT16, FAM53A, CKAP2, MAP6D1, RNF187, CBFB, PSAT1P1, VARS2, F12, MINDY2,
RP11-565H13.3, RP11-424C20.2, RP11-342M1.7, ICMT, BMP4, DDX21, GTF2I, UHRF1, CDCA7L, MEX3D, RP11-5P18.10, RP11-659P15.2, RPL4, UBR7, RPL17P22, FAM169A, RP11-815J4.7, LSM11, BAZ1B, ACTG1, FAM241B, TRIP6, XPOTP1, CYTH3, SUPT16H,
RFC2, TNPO3, RPS18, PPA1, EARS2, EEF1E1P1, DDX50, PBK, CUL1, MEMO1P1, MCM2, DENR, RPS24, ADCK2, SLC39A6, CSPG5, NPM3, KRT85, TCF19, TTC27, PAK6, TRAP1, MRM2, FZD7, CBX2,
SPTBN2, XXYLT1, DGCR5, PSMC1, UNC5A, H2BP1, TANC1, C1orf216, GPC1, RP11-831H9.11, VMA21, ZNF286A, NCAPD3, CKAP5, TNPO1P2, HEXIM2, RPS19, PFKM, RPSA, H2AC12, WDR5, RP11-439M15.1, DUSP9, ZNF74, ULBP3,
PDIA4, LA16C-349E11.1, ATP5MF-PTCD1, RPL7A, UXS1, C4orf46, UBE3C, ZNF581, IPO7, ATP6V0E2, COPRS, GXYLT1P3, RRM1, ABCA3, CCT4, RPL12, MCM6, USP1, BIRC5, H2AC11, RP11-728K20.1, KIF2C, MBOAT2, PMPCB, HESX1,
GLCE, COL6A4P1, RPSAP47, NCAPD2, ELFN1, MIMS3P, H1-2, AC009502.1, HABP4, PACC1, TXLNA, RPS7, BUB1, ERH, AHSA1, TMA16P1, CASTOR2, RNF224, RP11-411B10.8, NUSAP1, TYSND1, LRP3, ZC3H11B, KIF4A, ZNF146,
UTP14A, MATCAP2, SLCO4A1, PRDX1, ZNF367, PLXNA1, RPL32P29, TTK, CCNB3, H2BC12, GEMIN5, S100A2, PSMC2, DHX37, EIF3M, LANCL1, EIF3D, BEGAIN, NOC3L, DEPDC1B, RP11-155G14.5, ALKBH5, CCDC87, SUZ12, AL021546.6,
CD109, BMAL2, UBE2SP2, ERCC3, NSMCE3, BZW2, LL0XNC01-131B10.2, MTA2, NUP133, PRPF4, XPO5, H1-4, CLPB, TEX22, MTA1, IGSF9B, H2AC7, PRC1, WDR45BP1, ABCE1, PCNAP3, RRN3, MCM4, OSBPL3, STMN1,
RP11-577H5.1, WDR43, EIF4H, EIF1AX, EIF2S1, EEF1B2, TMEM64, ANP32D, CTDSPL, GPER1, PLEKHA8, RIMBP3C, C1QL1, EEF1GP1, RP11-85G20.2, NUP205, YAP1, POLR1B, ALKBH4, ADISSP, BUB1B, CDCA2, RACGAP1, RP11-573D15.1, CHEK1
